# medrysone

Organism: Homo sapiens
Source: DSigDB
Evidence: PubChem bioassay activity

Targets (5):
- ABCB1 (ATP binding cassette subfamily B member 1)
- AR (androgen receptor): Ratio Potency (uM) 0.00842705 uM; Potency 0.0129 uM; Potency 0.0285 uM
- CFTR (CF transmembrane conductance regulator)
- NFE2L2 (NFE2 like bZIP transcription factor 2): Potency 0.058 uM; Potency 0.1458 uM
- NR3C1 (nuclear receptor subfamily 3 group C member 1): Ratio Potency (uM) 0.0299003 uM; Potency 0.0323 uM
